GO term: molybdopterin molybdotransferase activity
Species: Canis lupus familiaris
Database: Gene Ontology annotations
Description: Catalysis of the reaction adenylyl-molybdopterin + molybdate = molybdenum cofactor + AMP.
Identifier: GO:0061599
Parent terms: is a transferase activity
Aspect: molecular function
Evidence codes: IEA electronic annotation

Genes annotated directly (1):
- GPHN (gephyrin): enables, IEA
